Organism: Drosophila melanogaster
Source: Gene Ontology annotations
Aspect: biological process
Further genes annotated only to more specific terms: 340
Evidence codes: IMP mutant phenotype

Genes annotated directly (2):
- elB (elbow B): involved in, IMP PMID:14757638
- sona (sol narae): involved in, IMP PMID:27535473

GO term: imaginal disc-derived appendage development
The process whose specific outcome is the progression of an appendage over time, from its formation in the imaginal disc to the mature structure. An appendage is an organ or part that is attached to the trunk of an organism.
Identifier: GO:0048737
Parent terms: is a appendage development
Child terms with annotated genes: haltere development (13); imaginal disc-derived appendage morphogenesis (335)
